GO term: snRNA (adenine-N6)-methylation
Species: Xenopus laevis
Database: Gene Ontology annotations
Description: The posttranscriptional N6-methylation of an adenine residue in an snRNA molecule.
Identifier: GO:0120049
Parent terms: is a snRNA modification
Aspect: biological process
Evidence codes: ISS sequence or structural similarity

Genes annotated directly (1):
- mettl16.L (methyltransferase 16, RNA N6-adenosine L homeolog): acts upstream of or within, ISS
